Organism: Homo sapiens
Source: DSigDB
Evidence: PubChem bioassay activity

Targets (1):
- EHMT2 (euchromatic histone lysine methyltransferase 2): Potency 2.8184 uM

Compound: Razoxane
